Organism: Homo sapiens
Source: Harmonizome dataset GO Molecular Function Annotations 2023
Set type: molecular function
Association: gene-molecular function associations from curated gene annotations
Measurement: association by literature curation

Genes (37):
RTRAF, ESRRB, SUPT4H1, CTR9, DHX9, ELP2, CCAR2, ELOF1, AGO2, SMYD2, TBP, GTF2F1, GTF2A2, HNRNPU, GTF2A1, ERCC5, DRAP1, GTF2B, URI1, ELP4, RPRD2, WAC, AGO1, PEX2, ZNF326,
SCAF8, TAF1, CDC73, RPRD1A, PCF11, NCOA3, RECQL5, LLPH, RPRD1B, UVSSA, WDR43, AKR1B1

Gene set: basal RNA polymerase II transcription machinery binding
Interacting selectively and non-covalently with the basal transcription machinery for RNA polymerase II which is composed of the RNA polymerase II core enzyme, a multisubunit eukaryotic nuclear RNA polymerase typically composed of twelve subunits, and the basal RNA polymerase II transcription factors, the minimal set of factors required for formation of the preinitiation complex (PIC) by the RNA polymerase. (Gene Ontology, GO_0001099)
Link: http://amigo.geneontology.org/amigo/term/GO:0001099
